Organism: Homo sapiens
Source: Enrichr library CCLE Proteomics 2020
Set type: proteins with high abundance in a cell line or tissue by mass spectrometry
Resource: https://portals.broadinstitute.org/ccle

Genes (752):
ABCB8, ABCC1, ABCD1, ABHD16A, ABHD3, ABHD5, ACAA1, ACBD3, ACBD5, ACOT9, ACOX1, ACSL1, ACSL3, ACSL6, ADAM10, ADAM15, ADAM8, ADAM9, ADAP1, ADAR, ADCY6, ADIPOR1, ADPGK, AGO2, AGPAT4,
ALDH3A2, ALDH3B1, ALG1, ALG12, ALG2, ALG5, ALG9, ALS2, AMBRA1, AMOTL1, ANO1, ANO10, ANO6, ANXA2, ANXA3, ANXA9, AP1B1, AP1G1, AP1G2, AP1M2, APBA3, APH1A, APH1B, APLP2, APOA2,
APOBEC3D, ARFRP1, ARHGAP21, ARHGAP27, ARHGEF11, ARL1, ARL6IP5, ARL6IP6, ARL8B, ARMCX3, ASCC1, ASCC2, ASCC3, ASPH, ATL2, ATL3, ATP11A, ATP13A2, ATP2A2, ATP2B4, ATP2C1, ATP6AP1, ATP6AP2, ATP6V0A1, ATP6V0D1,
ATXN7L2, AUP1, B3GALNT2, B3GALT5, B3GNT2, B3GNT3, B4GALT1, B4GALT5, BAIAP2, BCAP31, BCAS1, BCL2L1, BHLHE40, BICDL2, BLTP2, BLZF1, BMPR2, BNIP3L, BRI3, C1GALT1, C1GALT1C1, C6orf132, CACNA1F, CANT1, CCDC82,
CCNQ, CCNY, CDC42BPA, CDS1, CEACAM6, CELF3, CELSR1, CERS2, CERS6, CFH, CGB2, CHFR, CHP1, CHPF, CHST2, CIB1, CLCN3, CLCN7, CLDN12, CLMN, CLN6, CLOCK, CLPTM1, CLSTN3, CLTC,
CMAS, CNIH4, CNNM4, CNOT7, COG1, COG2, COG3, COG5, COG7, COL13A1, COL17A1, COLGALT1, COP1, COQ7, CPNE8, CRABP2, CRB2, CRYBG2, CSNK1E, CSNK1G3, CST6, CTAGE1, CTAGE15, CTNNA1, CTSH,
CUL4A, CWF19L1, CXCL5, CYB561, CYB5B, CYB5R3, CYP20A1, DARS2, DCAF12L1, DCUN1D3, DDOST, DECR2, DEF6, DEF8, DGAT1, DGKE, DHCR24, DHRS13, DHRS7, DHRS7B, DHRS9, DHX15, DHX32, DHX35, DLG5,
DMXL2, DNAJB12, DNAJC1, DNAJC10, DNAJC3, DNAJC5, DNASE1L1, DOCK5, DOCK6, DOCK7, DOCK9, DTX2, DYNC2H1, EBF4, EDEM3, EFNB2, EFR3A, EHBP1L1, EHF, EHHADH, EI24, ELF3, ELOVL1, EMC1, EMC2,
EMC6, EMD, ENDOD1, EPHA2, EPHA6, EPHB4, EPHX1, EPN2, EPS8L1, EPSTI1, ERGIC2, ERGIC3, ERLEC1, ERLIN2, ERO1A, ESRP1, ESRP2, ESYT2, EVPL, F2RL1, F3, FAAH, FAM177A1, FAM3C, FAM91A1,
FAM9C, FAR1, FASTKD3, FAT1, FBRSL1, FDFT1, FGFBP1, FLNB, FMR1, FNDC3A, FSTL3, FUCA1, FUCA2, FURIN, FUT3, GAGE3, GAGE7, GALNT1, GALNT2, GALNT3, GALNT5, GALNT6, GALNT7, GBA1, GCC1,
GCC2, GGCX, GHDC, GJB3, GLCE, GNAI3, GNG10, GNPTG, GOLGA5, GOLGA7B, GOSR1, GPAM, GPAT3, GPD2, GPHRB, GPR108, GPRC5A, GPRC5C, GRAMD1A, GUF1, HACD3, HACL2, HBG1, HEATR5B, HELZ2,
HERC6, HERPUD2, HK3, HM13, HMOX2, HNRNPLL, HPCA, HS3ST1, HSD17B11, HSD17B12, HSD17B7, HYCC1, ICMT, IDUA, IGF2R, IGFBP6, IL13RA1, IL17RC, IL2RG, INF2, INPP5A, INTS2, IRF9, ITCH, ITFG1,
ITGB6, ITPK1, ITPR3, ITPRID2, JTB, KALRN, KCNB1, KCNQ1, KIAA0753, KIAA0930, KIAA1614, KIAA2013, KLK6, KLK7, KRTCAP3, LAMB3, LAMP1, LAMTOR1, LAMTOR2, LAPTM4A, LCLAT1, LCN2, LDLR, LEMD3, LGALS9,
LGALS9C, LGMN, LIG4, LIMK2, LLGL2, LMBRD2, LMNA, LMTK2, LNP, LPCAT2, LPCAT4, LPGAT1, LRBA, LRP8, LRPPRC, LRRC53, LRRC8A, LY75, LYZ, MAGT1, MAMLD1, MANBA, MANSC1, MAP4K4, MARK2,
MARVELD3, MAST2, MAT1A, MBOAT2, MBOAT7, MCOLN1, METTL9, MFN2, MGST1, MGST3, MICU1, MICU2, MINDY2, MMGT1, MMP7, MNS1, MOB4, MON1B, MORC2, MPRIP, MPZL1, MRFAP1, MSMO1, MST1R, MT1E,
MTERF4, MTPAP, MTUS1, MUC1, MUC16, MYH7B, MYO18A, MYO19, MYO1C, MYO1D, MYO5C, MYOF, NACC1, NACC2, NAGLU, NBAS, NCAPG2, NCEH1, NCKAP1, NCLN, NCSTN, NEIL1, NELL1, NEMP2, NFXL1,
NLRX1, NME3, NME4, NOMO2, NR2F2, NSDHL, NUDT6, ODR4, OGDH, ORAI1, OSBPL7, OSBPL8, OTUD7B, PAEP, PALM3, PARD3, PCDH1, PCDHGB3, PCIF1, PCSK2, PDLIM2, PDZD8, PECR, PEDS1, PET100,
PEX13, PEX26, PFKFB3, PGM5, PI4K2A, PI4K2B, PI4KA, PI4KAP2, PIGA, PIGH, PIGK, PIGO, PIGQ, PIGS, PIGT, PIGU, PIK3IP1, PIK3R3, PIP4K2C, PIP4P1, PITPNM3, PITX1, PKMYT1, PLA2G12A, PLAG1,
PLEC, PLEK2, PLEKHA3, PLEKHA6, PLEKHB2, PLEKHG3, PLEKHN1, PLLP, PLPP2, PLRG1, POGK, POR, PPL, PPP1R14A, PPP1R15A, PPP1R15B, PRORP, PRPSAP2, PRSS1, PRSS8, PSEN1, PSEN2, PSME3, PTPN1, PTPN9,
PYGO2, QSOX1, RAB10, RAB11A, RAB11B, RAB11FIP5, RAB15, RAB18, RAB1A, RAB21, RAB22A, RAB27A, RAB29, RAB2B, RAB3C, RAB43, RAB5A, RAB5B, RAB5C, RAB5IF, RAB6A, RAB8A, RALB, RASIP1, RBM47,
RBMS2, RCE1, RDH11, REEP3, REEP4, RELL1, RER1, RET, RETREG3, RETSAT, RHOB, RHOD, RHOF, RHOT2, RINT1, RMC1, RNF128, RNF170, RNF213, RNF41, RO60, RPN1, RPN2, RPS6KA4, RSPRY1,
RTBDN, RUFY2, RUSF1, RXRG, S100A10, S100A14, S100A16, SACK1B, SACK1H, SACM1L, SALL4, SAMD4A, SARAF, SARM1, SCAMP2, SCAMP3, SCAMP4, SCARB2, SCD, SCEL, SCFD1, SCFD2, SCOC, SDC4, SEC11A,
SEC22A, SEL1L, SEL1L3, SEMA3B, SERINC3, SERPINA2, SETX, SEZ6, SFT2D1, SFT2D2, SFXN3, SGPL1, SGSM3, SHANK2, SIGIRR, SIGMAR1, SLC12A6, SLC12A7, SLC16A3, SLC20A2, SLC25A1, SLC25A12, SLC27A2, SLC27A4, SLC29A2,
SLC2A1, SLC2A3, SLC30A1, SLC30A9, SLC33A1, SLC35A1, SLC35A5, SLC35B2, SLC35C1, SLC35F6, SLC38A10, SLC38A5, SLC38A7, SLC39A1, SLC39A11, SLC61A1, SLC6A11, SLC75A1, SLC7A11, SLC7A6, SLCO4A1, SLFN5, SMARCAL1, SMDT1, SMIM1,
SMURF2, SNX27, SP110, SPARCL1, SPECC1, SPG11, SPINT1, SPOPL, SPRR1B, SPRR3, SPRY1, SPRYD7, SPTAN1, SPTBN1, SPTBN4, SPTLC1, SPTLC2, SQLE, SREBF1, ST18, ST3GAL2, STAC, STBD1, STEAP2, STIM1,
STIM2, STK11IP, STRA6, STT3A, STT3B, STX18, STX6, SUCLA2, SUCO, SUN1, SUN2, SVIL, SYDE1, SYNE3, SYS1, SYTL1, SYVN1, TAP2, TAPBPL, TAPT1, TBC1D10A, TBL2, TCIRG1, TCN2, TECR,
TEFM, TEX264, TGM2, TIMP1, TJP3, TK2, TLCD1, TM9SF1, TM9SF2, TM9SF3, TM9SF4, TMBIM6, TMC4, TMC5, TMCO1, TMED1, TMED10, TMED2, TMEM106B, TMEM106C, TMEM127, TMEM164, TMEM165, TMEM208, TMEM209,
TMEM245, TMEM33, TMEM41B, TMEM70, TMEM87A, TMEM87B, TMEM9B, TMLHE, TMOD3, TMPRSS4, TMUB1, TMX2, TNFRSF10A, TNFRSF10B, TNFRSF10D, TNFRSF21, TOR1AIP1, TOR1AIP2, TRAF7, TREM1, TRIM11, TRIM37, TRIM4, TRIQK, TRMO,
TRMT1L, TRPM4, TRPV2, TRPV4, TSKU, TSPAN1, TSPAN13, TSPAN31, TTR, TXNRD2, UBAC2, UBE2E3, UCK2, UFL1, UFSP2, UGGT1, UGT8, UNC13D, UNC93B1, UQCR10, USP6NL, VAMP4, VAMP7, VAMP8, VAPB,
VEZT, VILL, VLDLR, VMA22, VPS18, VPS39, VPS45, VTI1A, WDR11, WDR4, WDR45, WFS1, WWP1, XRCC5, YIPF6, ZDHHC13, ZDHHC20, ZDHHC8, ZFYVE21, ZFYVE27, ZMPSTE24, ZMYND11, ZNF121, ZNF185, ZNF503,
ZNF749, ZW10

Set: PANC0403 PANCREAS TenPx40
